Organism: Homo sapiens
Source: ChEA3 tissue library, fibroblast
Content: genes co-expressed with the factor in samples of this tissue

Co-expressed genes (300):
VSIG4, RNASE6, AP000358.5, SLC45A2, SYT14P1, TYRP1, ACP5, RUFY4, TYROBP, DCT, OCA2, FOLR2, CSF1R, TRAV38-1, CTC-459F4.7, EEF1GP6, RP11-758B24.1, GAB2, MMP9, RPL12P46, DIPK1C, SLCO1C1, PLEK, TCN1, C1QB,
MRC1, NCF4, PKNOX2, LL22NC03-123E1.5, C1QA, RP11-244B22.7, TP53TG3GP, LAPTM5, CCL18, SOX10, TENT5D, ITPKB, C1QC, HLA-DRB4, FCGR3A, IGHV1-12, ZFHX3, SIGLEC1, MTND3P12, BMP15, COX4I2, F5, PRF1, TRPM1, RP11-122G18.9,
CD86, RGS1, CD300A, CCR1, FAM170A, IGHV1OR16-3, MLANA, CYBB, CPSF1P1, CDH19, PRAME, TYR, RP11-572P18.2, SPRR2A, IL36A, DUOXA2, CD53, MARCO, S100B, RAB11AP2, AVPR1A, TBX22, RP11-485B17.9, IL36G, RP11-261B23.1,
TRAJ14, CASR, CTSG, RSF1, OR2AT4, DMRT3, S100A12, MAGEC1, RP11-340M11.1, RP11-715I4.1, SPRR2D, SPP1, SPRR3, REPS2, CTB-118P15.3, PSMA8, BIRC7, ADGRF5, MAS1LP2, RP11-220H4.2, CMA1, NKX2-4, CD300LF, IL36RN, Z98941.1,
CIDEA, CCL4, ZIC5, OR4C13, RP11-378I6.2, OR7E161P, RP11-346J10.2, PI15, RP11-777B9.5, TSPAN7, INTS4, SPATS1, SNX10, LY86, RP11-432M8.2, TDO2, SASH3, KRT24, SLC24A5, PLP1, UQCRHP4, RP11-757O6.7, TUBB4A, IGKV1D-16, KRT19P4,
TMPRSS11F, MUC16, DMXL1, DCAF12L1, ONECUT1, KCTD21, RNASE7, LCP2, FMN1, BHLHE41, DEFB4B, TMPRSS11E, MCC, LST1, RPL5P16, CTC-554D6.1, TEX101, CD74, RP5-934G17.6, FMO1, TAGAP, RP11-554D14.3, CD163, OLFML2B, ROPN1,
IRF8, IGHV3-60, IL12RB2, AC079325.6, AC234582.1, STUM, TPSAB1, RP11-20P5.2, MS4A14, OR13C4, LCN2, CD84, RP11-466P24.5, RP11-480G3.1, LCP1, DEFB126, APOBR, ALOX5, PARM1, ADH1A, KRT8P28, FCGBP, PAG1, HLA-G, GUCY1A1,
MS4A4A, DNAJC19P3, PIEZO1P2, FRS2, MTND1P14, VN1R25P, SMIM12P1, ROPN1B, IGSF3, AC243734.1, TNFRSF11A, BX842568.4, HOXC12, SP8, USP35, C11orf96, RP11-120K18.3, DTX1, IKZF1, IGHV3OR16-11, FOXD3, SLC6A14, NR4A3, CXXC4, GXYLT1P5,
CRTAC1, APOLD1, HLA-DRA, IFI30, TMPRSS11D, CEP295, RP11-511I11.2, GZMH, IRF4, IGKV6D-41, TBATA, TSPAN11, KCTD14, C2, PTPRC, BMP8B, RP1-209B9.2, SIGLEC7, AC124944.4, KIAA0040, EGR3, MNDA, SAMSN1, OR1D4, TFEC,
PTPRE, DISP2, CACNG5, IL1RN, JUN, DNAJA4, FER, UBD, DBX1, LEF1, XIRP1, EGFLAM, SLAMF8, PIK3CG, FPR3, CLNS1A, NFATC1, ENPEP, ADORA3, KIAA1217, SPRR1B, EPYC, PMEL, PIK3AP1, PUDPP1,
DYRK2, GIMAP1-GIMAP5, CHST15, RP11-471N19.1, RNF144A, RAP1GAP, CD3D, IGHVIV-44-1, OR11G1P, GAS7, BHLHE40, YAP1, PAK1, NOD2, MFSD12, IL10RA, SLED1, OR2H5P, KCNC3, AC006445.1, FYB1, LGALS9, HLA-DRB1, OR10S1, CYTIP,
TRIM63, RHCG, TGFB3, RP11-390C19.1, RP11-411B10.5, PNRC1, CYP7B1, CCR7, PCSK1, FRG2DP, DUOX2, FNDC1, KRTAP21-4P, KIF18BP1, UBE2U, RP1-27C22.1, CAPN5, LL22NC03-30E12.11, HPGD, ADGRG1, NOS2, SELL, TNFSF11, KRTAP10-9, SPRR1A

Transcription factor: SPI1 (Spi-1 proto-oncogene)
